Organism: Candida tropicalis MYA-3404
Source: Gene Ontology annotations
Aspect: molecular function
Evidence codes: IEA electronic annotation

Genes annotated directly (2):
- DIM1 (putative dimethyladenosine transferase): enables, IEA
- CTRG_01418 (RNA polymerase specificity factor): enables, IEA

GO term: rRNA methyltransferase activity
Catalysis of the transfer of a methyl group from S-adenosyl-L-methionine to a nucleoside residue in an rRNA molecule. The methyl group can be transfered to the nucleobase or to the ribose group of the nucleoside.
Identifier: GO:0008649
Parent terms: is a RNA methyltransferase activity; is a S-adenosylmethionine-dependent methyltransferase activity; is a catalytic activity, acting on a rRNA
Child terms with annotated genes: rRNA (adenine) methyltransferase activity (2)
